GUK1 (Saccharomyces cerevisiae): relations recorded in curated interaction databases

GUK1 interacts with CCT8 (IntAct) [PMID 19536198]; SSA1 (IntAct) [PMID 19536198]; TMA7 (IntAct) [PMID 16554755]; TOM1 (BioGRID) [PMID 27552055].